# Multiple mitochondrial dysfunctions syndrome type 2

Organism: Homo sapiens
Source: Orphanet rare diseases and associated genes

A rare mitochondrial disease characterized by infantile onset of severe regression after a period of normal development, epileptic encephalopathy, hypotonia, movement disorder, cardiomyopathy, hyperglycinemia, and lactic acidosis. Optic atrophy may also be present. Brain imaging findings are highly variable and include white matter abnormalities. The disease is typically fatal in infancy.

Associated genes (1):
- BOLA3 (bolA family member 3): disease-causing germline mutation(s), PMID:24334290 PMID:24777537

Identifier: ORPHA:401874
Parent terms: is a Multiple mitochondrial dysfunctions syndrome
